Organism: Homo sapiens
Source: Enrichr library DepMap CRISPR GeneDependency CellLines 2023
Set type: genes whose CRISPR knockout reduces the fitness of a cancer cell line
Resource: https://depmap.org/

Genes (260):
AARS2, ADRM1, AGAP2, AHCYL1, AMY2A, AQP7, ARHGAP29, ARID2, ATP23, ATP5ME, ATP5MG, ATP5PF, ATP5PO, AURKAIP1, BAP1, BRD2, C1QBP, C3orf38, CACYBP, CARS2, CCDC51, CCND3, CDH11, CDK6, CENPF,
CLK2, CNOT2, COA3, COA5, COA6, COQ2, COX10, COX4I1, COX5B, COX6B1, COX6C, COX8A, COXFA4, CS, CSDE1, CSH2, CTNNB1, CYC1, DARS2, DIDO1, DMAC1, DOCK5, E2F1, EARS2, EEF1A1,
EHMT2, EIF3L, ELMO2, EPC1, EPOP, FAM25A, FARS2, FASTKD4, FASTKD5, FCGR1A, FERMT2, FOXO3B, GATB, GCSH, GET4, GFM1, GGT1, GLRX5, GMNN, GOLGA6L6, GOLGA8N, GON4L, GPRIN2, GRAP, H1-7,
HAPLN4, HAPSTR1, HEATR3, HIGD2A, HNRNPA1L2, HSD17B10, HSD3B1, HSP90AB1, IDH3A, ILK, INHBE, INTS4, ITGAV, ITGB5, KCTD10, KRAS, KRT8, KRTAP21-1, LARS2, LCE1F, LCE2C, LMNA, LTB4R, MBTD1, MDM2,
MEAF6, MED19, METTL17, MICOS10, MIPEP, MRPL11, MRPL12, MRPL14, MRPL15, MRPL16, MRPL17, MRPL19, MRPL2, MRPL23, MRPL24, MRPL28, MRPL40, MRPL44, MRPL46, MRPL47, MRPL48, MRPL50, MRPL51, MRPL54, MRPL58,
MRPL9, MRPS17, MRPS18B, MRPS2, MRPS25, MRPS26, MRPS27, MRPS28, MRPS30, MRPS31, MRPS35, MRPS6, MRPS7, MRPS9, MT2A, MTFMT, NASP, NDUFA1, NDUFA10, NDUFA13, NDUFA2, NDUFA5, NDUFA6, NDUFA8, NDUFA9,
NDUFAF3, NDUFB1, NDUFB11, NDUFB4, NDUFB5, NDUFB6, NDUFB8, NDUFC1, NDUFS1, NDUFS2, NDUFS7, NDUFV1, NDUFV2, NFRKB, NPM1, NXT1, OR1E2, OR4K1, OR4K13, OR4N2, OR6C2, OR6C6, OR8A1, PAQR6, PARS2,
PCDHGA7, PDSS1, PHF12, POLR1G, POLR2M, POM121, PPP1R1A, PRDM10, PRORP, PRRC2A, PSMG1, PTAR1, PTCD1, PTK2, PTMS, PXN, PYURF, QRSL1, RABL2A, RARS2, RHOA, RNF40, RNF41, RPL13A, RPL15,
RPL21, RPL23A, RPL35A, RPL36A, RPL6, RPL7L1, RPS10, RPS2, RPSA, RPUSD4, RRN3, SAP130, SCO2, SDHB, SLC25A26, SLC31A1, SLC39A10, SLIRP, SMG1, SMPD4, SMS, SNRPD3, SPRR1B, SRC, SRRM2,
SSBP1, SSBP3, STARD7, STK40, STX4, STXBP3, SUMO2, TAF4, TEFM, TEKT2, TIMM50, TIMMDC1, TLN1, TOX4, TRIM43, TRMT10C, TRUB2, TSR3, TUFM, TWNK, UBE2H, UBIAD1, UQCRB, UQCRQ, USE1,
VCL, VOPP1, WDR36, WDR70, YAP1, YWHAZ, ZFP36L1, ZNF479, ZNF730, ZNF91

Gene set: SW 1573
